Organism: Homo sapiens
Source: Harmonizome dataset PFOCR Pathway Figure Associations 2023
Set type: pathway

Genes (9):
ATR CCNE2 CCNG2 CDC34 CDKN2A FANCG RB1 RBBP8 TP53

Gene list: PMC3171365__F3
Bayesian network fits for wildtype data for cycle checkpoint II pathway using (a) Minimum Spanning Tree algorithm (maximum indegree of 1) (Pathway Figure Optical Character Recognition, )
Study: PMC3171365
Link: https://pfocr.wikipathways.org/figures/PMC3171365__F3.html
